Organism: Mus musculus
Source: Gene Ontology annotations
Aspect: biological process
Evidence codes: IEA electronic annotation; IMP mutant phenotype; ISO sequence orthology

Genes annotated directly (8):
- Ngf (nerve growth factor): involved in, ISO
- Wfs1 (wolframin ER transmembrane glycoprotein): involved in, IMP PMID:16087305; IMP PMID:16571599; IEA; ISO
- Pdx1 (pancreatic and duodenal homeobox 1): acts upstream of or within, IMP (negatively regulates type B pancreatic cell apoptotic process) PMID:20811152
- Srsf6 (serine and arginine-rich splicing factor 6): involved in, ISO; IEA
- Neurod1 (neurogenic differentiation 1): involved in, IMP PMID:9308961
- Cartpt (CART prepropeptide): involved in, ISO; IEA
- Tcf7l2 (transcription factor 7 like 2, T cell specific, HMG box): involved in, ISO
- Cast (calpastatin): involved in, ISO

GO term: negative regulation of type B pancreatic cell apoptotic process
Any process that stops, prevents or reduces the frequency, rate or extent of type B pancreatic cell apoptotic process.
Identifier: GO:2000675
Synonyms: negative regulation of pancreatic B cell apoptosis; negative regulation of pancreatic beta cell apoptosis
Parent terms: is a negative regulation of epithelial cell apoptotic process; is a regulation of type B pancreatic cell apoptotic process
Regulates: negatively regulates type B pancreatic cell apoptotic process
